# ATOH1 (atonal bHLH transcription factor 1)

Organism: Homo sapiens
Source: ChEA3 tissue library, hematopoietic
Content: genes co-expressed with the factor in samples of this tissue

Co-expressed genes (300):
SNCB, SPRR4, OR2V2, YR211F11.2, RP11-536P16.4, RAB5CP2, OR4X1, RP11-536P16.8, RP11-21I4.2, OR51A2, AC002069.6, MEMO1P4, RP1-154J13.3, RP1-215K18.4, GCNT1P4, NMNAT1P5, NKX1-1, IGLVVI-25-1, RP11-54P19.1, ELSPBP1, OR51F5P, GAS2L1P1, OR2H4P, CH17-118O6.4, GAST,
GPR6, RP11-263F14.3, OR52J2P, CCT8L2, OR10D1P, RP11-402P6.3, RP11-402P6.4, RP11-31H15.2, FOXN3P1, SPMAP2, RPL5P21, CGB3, KLHL38, UBE2MP1, OSBPL9P4, COX6B1P6, APCS, AC097463.1, CSAG4, PRAMEF8, ASS1P7, DUXAP6, NEUROD6, IL22RA1, BCL9P1,
RFPL4AP1, CTC-320C6.1, OR2L3, RP11-1379J22.7, RP11-598O8.1, MROH2B, OR2J2, FAM187B, ADAM24P, ELOA3BP, OR51F4P, AC004945.1, RP11-146E13.5, RP11-1H8.6, GPR15LG, AC024082.3, RP11-521C20.1, HSD3BP5, OR6V1, RP11-707E21.1, AKR1B10P1, HAO2, OPN4, ASB9P1, ZNF402P,
RP11-462H3.2, BARHL1, ZNF733P, LA16C-60H5.7, OR7E155P, OR2L5, RP11-432M8.14, SRD5A3P1, AC018641.7, PPP1R26P4, RP1-153P14.3, RP4-808O4.2, RP11-959F10.4, ZNF859P, RP5-1158E12.2, FGF20, VN1R68P, SNX18P1Y, GREP1, OSBPL9P3, FEZF1, NPM1P14, RBMXL3, OR11G2, MTCO2P6,
ARHGAP23P1, RCN1P1, RP11-719N22.1, UGT2B10, RP11-983G14.5, RP11-74D3.2, RP11-49I11.2, RP11-444B24.2, RP11-493G17.4, TCP10L2, RP11-497J7.1, TUBA3E, HS6ST1P1, RP11-566K19.11, OR13C4, CTB-60B18.10, ZNF285CP, NMNAT1P4, P2RX2, KRT8P11, KNCN, DGAT2L6, IGLV3-26, OTOL1, PPM1AP1,
PRSS54, SLC25A2, RNASEH1P2, OR4C45, SMPD4P2, RP11-390F10.3, PPP1R1AP2, OR51T1, CTB-50L17.2, TBC1D21, OR52B4, VN1R79P, MTAPP1, RP5-837I24.1, SCN10A, CIMIP1, RP11-136C24.3, ZSCAN12P1, SLC13A2, OR51G2, RP11-399D15.1, KCNJ4, AWAT1, OR9Q2, SCGB2A1,
CFHR4, SPATA31D1, PRAMEF12, OR2L2, TRPM5, AC226119.4, OR2L1P, AC013268.3, RP11-289A15.1, RP11-496I2.5, FTH1P11, SP3P, SPATA31A6, OR13D2P, OR1M1, RP11-304C16.2, RP11-166J5.1, UST, DNAJB3P, RP11-748H22.2, HMGN1P36, MMP20, OR8G5, OR2T35, TBC1D3JP,
RNF112, GCSHP2, AC000095.9, PCDHB7, ZBTB12BP, DPP9, RP5-875O13.6, RP11-431K24.2, RP11-551G24.3, KCNA10, SDR16C5, GRPEL2P3, RP11-674I16.1, CT476828.21, CT476828.5, OR4V1P, RP13-39P12.2, VN1R20P, FAM90A17, CYP2D7, LIN28AP1, PADI6, ASAH2, RP11-129B9.2, FRG2LP,
RP11-107P7.6, RHBDF1P1, KRT6C, IGHV1OR21-1, RBMX, C19orf48P, RP1-203P18.1, RP11-255I10.1, MUC20P1, USP17L1, SLC25A47, BIN2P2, UMOD, ACE2, ALG1L8P, TUBA3GP, THSD7B, PRAC2, CHRNA4, AC004066.2, ST13P21, SMIM2, OR4A40P, AC092573.2, GMNC,
RP11-120I21.3, KLF17P1, SLC22A13, ABCG4, ZNF962P, MYOC, SOWAHB, RP11-651J20.1, C17orf78, ACTN2, FOLR1, C3P1, AC004386.4, OR3A2, RP11-382N13.3, OR11H13P, PRAMEF25, PLEKHB1, RP1-106C24.1, CICP9, MARK2P10, RP1-142F18.2, H1-8, AC090945.1, OR51D1,
CTD-2265D6.2, SLC35G6, AC091493.1, OR8T1P, AC084121.17, PHB1P1, PROP1, HOMER2P2, SPATA31E3P, SLC2A3P2, ZBED1P1, FOXA2, VHLL, RP5-1136G2.1, KRT85, SNHG32, RABGGTB, MYOCD, NHERF4, SLC6A10P, CALB1, RP11-402P6.13, NOC2LP1, CCT5P1, GOLGA6L2,
FCRLB, OR52B2, PANX3, VN1R78P, SPRR1B, RP11-667F9.1, VN1R21P, HABP2, RP11-700F16.2, CELF5, RP11-597A11.4, SALL1P1, CMYA5, GAPDHP38, SCAND3, RP4-809F18.1, ZAR1L, BNC1, RP1-172B20.6, SLC25A48, PRSS22, KCNC1, LRRC53, VN2R17P, RGS7BP
